Signature: Lymphoma_Martinez-Delgado05_135genes
Species: Homo sapiens
Database: GeneSigDB
Description: Supplementary Table 1: List of the 135 clones from genes of the NFKB pathway used in the unsupervised clustering analysis of T-cell lymphomas.
Tissue: Lymphoma
Study organism: Human
Platform: Custom cDNA Array
Source paper: PMID 16270046, SuppTable11

Genes (107):
NFKB1, IL15, ICAM2, TNF, IRF7, TRAF3, TRADD, TNFAIP1, ICAM5, ICAM1, SELPLG, NFKBIE, IL2RG, CSF2, CSF1R, TNFSF13B, CD6, IFNG, TNFRSF11A, TNFRSF14, IRAK1, IRF1, NFKBIB, TRAF1, TNFRSF25,
ICAM3, IKBKE, CD2, IRF6, FAS, NFATC1, TNFSF11, IRF5, IL1B, CFLAR, TRAF6, IRAK3, SELL, NFATC3, IRF2, TNFRSF10B, ELP1, JUND, IKBKB, TNFSF4, IRF3, IL10RA, RELB, CSF3, IL1RN,
TNFRSF21, TNFRSF4, RIPK3, TBK1, TNFSF10, TNFAIP2, NFKBIA, TNFSF13, MRAS, TRAF5, CD40, SRF, CCRL2, CD5, ICAM4, IRF4, IL2RB, REL, CD4, MMP9, NFKB2, CSF2RB, TNFRSF11B, IL15RA, MYCN,
IL36G, CD70, CD27, TRAF2, IL4R, TNFAIP6, MYC, NFKBIL1, JUNB, RELA, LTB, TRAF4, IL1A, CSF1, NFRKB, IL33R, TNFRSF17, CSF3R, RIPK2, FADD, JUN, VCAM1, IL1R2, IL1R1, IL36RN,
TNFRSF1B, MAP3K14, TNFRSF8, RIPK1, TNFAIP3, CD3G, IL10RB
